Organism: Homo sapiens
Source: Harmonizome dataset InterPro Predicted Protein Domain Annotations
Set type: protein domain
Association: protein-protein domain associations by sequence similarity to domain signatures
Measurement: association by computational motif search

Genes (7):
- ELAVL1 (ELAV like RNA binding protein 1)
- RBMS1 (RNA binding motif single stranded interacting protein 1)
- ELAVL3 (ELAV like RNA binding protein 3)
- CELF2 (CUGBP Elav-like family member 2)
- ELAVL2 (ELAV like RNA binding protein 2)
- ELAVL4 (ELAV like RNA binding protein 4)
- RBMS3 (RNA binding motif single stranded interacting protein 3)

Gene set: Paraneoplastic encephalomyelitis antigen
Link: https://www.ebi.ac.uk/interpro/entry/IPR002343
